Organism: Homo sapiens
Source: miEAA, MNDR precursor

microRNAs (136):
- hsa-mir-509-3
- hsa-mir-103a-2
- hsa-mir-1972-1
- hsa-mir-151a
- hsa-mir-29b-2
- hsa-mir-518a-1
- hsa-mir-516a-2
- hsa-mir-941-1
- hsa-mir-509-2
- hsa-mir-92a-2
- hsa-mir-196a-2
- hsa-mir-128-2
- hsa-mir-181b-2
- hsa-mir-526a-1
- hsa-mir-103a-1
- hsa-mir-519a-1
- hsa-mir-101-1
- hsa-mir-19b-2
- hsa-mir-103b-2
- hsa-mir-1233-1
- hsa-mir-153-2
- hsa-mir-92a-1
- hsa-mir-548a-1
- hsa-mir-663a
- hsa-mir-203a
- hsa-mir-129-1
- hsa-mir-320d-1
- hsa-mir-664a
- hsa-mir-518a-2
- hsa-mir-30c-1
- hsa-mir-218-1
- hsa-mir-125b-1
- hsa-mir-521-2
- hsa-mir-486-1
- hsa-mir-9-1
- hsa-mir-181a-2
- hsa-mir-1302-6
- hsa-mir-550a-1
- hsa-mir-450a-2
- hsa-mir-1302-8
- hsa-mir-513a-2
- hsa-mir-124-1
- hsa-mir-199a-1
- hsa-mir-513a-1
- hsa-mir-516b-1
- hsa-mir-24-1
- hsa-mir-135a-1
- hsa-mir-26a-1
- hsa-mir-376a-2
- hsa-mir-516a-1
- hsa-mir-124-3
- hsa-mir-320b-1
- hsa-mir-3130-1
- hsa-mir-514a-1
- hsa-mir-30c-2
- hsa-mir-515-2
- hsa-mir-194-2
- hsa-mir-516b-2
- hsa-mir-514a-2
- hsa-mir-199a-2
- hsa-mir-1302-4
- hsa-mir-320d-2
- hsa-mir-550b-1
- hsa-mir-181a-1
- hsa-mir-194-1
- hsa-mir-1302-7
- hsa-mir-9-3
- hsa-mir-526a-2
- hsa-mir-509-1
- hsa-mir-9-2
- hsa-mir-320c-2
- hsa-mir-105-2
- hsa-mir-125b-2
- hsa-mir-3179-2
- hsa-mir-218-2
- hsa-mir-378d-1
- hsa-mir-1233-2
- hsa-mir-521-1
- hsa-mir-1302-1
- hsa-mir-3179-3
- hsa-mir-7-1
- hsa-mir-450a-1
- hsa-mir-138-2
- hsa-mir-128-1
- hsa-mir-135a-2
- hsa-mir-26a-2
- hsa-mir-19b-1
- hsa-mir-371a
- hsa-mir-133a-1
- hsa-mir-512-1
- hsa-mir-1184-1
- hsa-mir-512-2
- hsa-mir-1-1
- hsa-mir-378d-2
- hsa-mir-941-3
- hsa-mir-941-4
- hsa-mir-514a-3
- hsa-mir-3179-1
- hsa-mir-101-2
- hsa-mir-105-1
- hsa-mir-329-1
- hsa-mir-548d-2
- hsa-mir-1285-2
- hsa-mir-548a-2
- hsa-mir-550a-2
- hsa-mir-550b-2
- hsa-mir-548d-1
- hsa-mir-1302-3
- hsa-mir-320c-1
- hsa-mir-1302-2
- hsa-mir-329-2
- hsa-mir-451a
- hsa-mir-1-2
- hsa-mir-124-2
- hsa-mir-376a-1
- hsa-mir-550a-3
- hsa-mir-515-1
- hsa-mir-16-1
- hsa-mir-133a-2
- hsa-mir-320b-2
- hsa-mir-7-3
- hsa-mir-548a-3
- hsa-mir-3130-2
- hsa-mir-1285-1
- hsa-mir-24-2
- hsa-mir-1302-5
- hsa-mir-181b-1
- hsa-mir-7-2
- hsa-mir-519a-2
- hsa-mir-138-1
- hsa-mir-196a-1
- hsa-mir-129-2
- hsa-mir-103b-1
- hsa-mir-16-2
- hsa-mir-153-1
- hsa-mir-29b-1

microRNA set: Lymphoma Primary Effusion
